regulation of synaptic vesicle recycling (GO:1903421)
Mus musculus, miEAA, GO Annotations indirect mature

microRNAs (2):
- mmu-miR-149-5p
- mmu-miR-34c-5p
